# neurodevelopmental disorder with behavioral abnormalities and childhood-onset spastic paraplegia

Organism: Xenopus laevis
Source: Alliance of Genome Resources disease annotations
Evidence codes: IEA electronic annotation

A hereditary spastic paraplegia characterized by mild global developmental delay apparent from infancy, with mildly delayed walking and speech acquisition, mildly impaired intellectual development, behavioral abnormalities, and age-dependent, slowly progressive spastic paraplegia late in the first decade, resulting in gait abnormalities but not loss of ambulation, that has material basis in homozygous mutation in the TBCB gene on chromosome 19q13.

Associated genes (2):
- tbcb.S (tubulin folding cofactor B S homeolog): implicated via orthology, IEA based on TBCB (Hsa)
- tbcb.L (tubulin folding cofactor B L homeolog): implicated via orthology, IEA based on TBCB (Hsa)

Identifier: DOID:0070718
Synonyms: NEDBSPG
Parent terms: is a autosomal recessive disease; is a hereditary spastic paraplegia
